Organism: Homo sapiens
Source: miEAA, NPInter mature

microRNAs (15):
hsa-miR-615-3p, hsa-miR-513a-3p, hsa-miR-4266, hsa-miR-1283, hsa-miR-888-3p, hsa-miR-338-3p, hsa-miR-324-3p, hsa-miR-3133, hsa-miR-3117-3p, hsa-miR-124-3p, hsa-miR-141-3p, hsa-miR-514b-3p, hsa-miR-506-3p, hsa-miR-7-2-3p, hsa-miR-587

microRNA set: ZNF189
